# microtubule bundle

Organism: Canis lupus familiaris
Source: Gene Ontology annotations
Aspect: cellular component
Evidence codes: IBA biological aspect of ancestor; IEA electronic annotation

An arrangement of closely apposed microtubules running parallel to each other.

Genes annotated directly (4):
- MTCL1 (microtubule crosslinking factor 1): is active in, IBA | located in, IEA
- NUMA1 (nuclear mitotic apparatus protein 1): located in, IEA
- MARK2 (microtubule affinity regulating kinase 2): located in, IEA
- TPPP3 (tubulin polymerization promoting protein family member 3): colocalizes with, IEA

Identifier: GO:0097427
Synonyms: microtubule fascicle
Parent terms: is a cellular anatomical structure; part of cytoskeleton
Child terms with annotated genes: cytoplasmic microtubule bundle (1)
